Organism: Homo sapiens
Source: miEAA, miRWalk GO mature

microRNAs (10):
hsa-miR-192-5p, hsa-miR-19a-3p, hsa-miR-320a-3p, hsa-miR-326, hsa-miR-339-5p, hsa-miR-361-5p, hsa-miR-421, hsa-miR-615-3p, hsa-miR-652-3p, hsa-miR-941

microRNA set: GO0004703 g protein coupled receptor kinase activity
